Leukemia_Falt05_50genes_UpRegulatedLgUnmutatedNon-VH3
Homo sapiens, GeneSigDB

Table S2b. Genes upregulated in Ig-unmutated non-VH3-21 B-CLL

Tissue: Leukemia
Study organism: Human
Platform: affy_HG-U95Av2
Source paper: PMID 15817677, TableS2b1

Genes (49):
- ADTRP (androgen dependent TFPI regulating protein)
- ASMTL (acetylserotonin O-methyltransferase like)
- ATP6V1G1 (ATPase H+ transporting V1 subunit G1)
- CBX7 (chromobox 7)
- CDK14 (cyclin dependent kinase 14)
- DCTN3 (dynactin subunit 3)
- DDX1 (DEAD-box helicase 1)
- DDX19A (DEAD-box helicase 19A)
- DEFA3 (defensin alpha 3)
- EID1 (EP300 interacting inhibitor of differentiation 1)
- FKBP1B (FKBP prolyl isomerase 1B)
- GLO1 (glyoxalase I)
- GTF3A (general transcription factor IIIA)
- HNRNPU (heterogeneous nuclear ribonucleoprotein U)
- HSPA4 (heat shock protein family A (Hsp70) member 4)
- JARID2 (jumonji and AT-rich interaction domain containing 2)
- KRT10 (keratin 10)
- LDOC1 (LDOC1 regulator of NFKB signaling)
- LYRM1 (LYR motif containing 1)
- MAGED2 (MAGE family member D2)
- MOAP1 (modulator of apoptosis 1)
- MRPL40 (mitochondrial ribosomal protein L40)
- MYLK (myosin light chain kinase)
- NDUFC1 (NADH:ubiquinone oxidoreductase subunit C1)
- PARP4P2 (poly(ADP-ribose) polymerase family member 4 pseudogene 2)
- PBX3 (PBX homeobox 3)
- PFKP (phosphofructokinase, platelet)
- PFN2 (profilin 2)
- PLCL2 (phospholipase C like 2)
- PPP1R2 (protein phosphatase 1 regulatory inhibitor subunit 2)
- PRPS1 (phosphoribosyl pyrophosphate synthetase 1)
- PSMD8 (proteasome 26S subunit, non-ATPase 8)
- RP4-604K5.1
- SLC35D2 (solute carrier family 35 member D2)
- SOD1 (superoxide dismutase 1)
- TGOLN2 (trans-golgi network protein 2)
- TMED10 (transmembrane p24 trafficking protein 10)
- TMEM147 (transmembrane protein 147)
- TMX4 (thioredoxin related transmembrane protein 4)
- TRAPPC8 (trafficking protein particle complex subunit 8)
- TSPYL4 (TSPY like 4)
- UBE2D2 (ubiquitin conjugating enzyme E2 D2)
- VPS13B (vacuolar protein sorting 13 homolog B)
- XBP1 (X-box binding protein 1)
- XPO1 (exportin 1)
- YWHAQ (tyrosine 3-monooxygenase/tryptophan 5-monooxygenase activation protein theta)
- YY1 (YY1 transcription factor)
- ZHX2 (zinc fingers and homeoboxes 2)
- ZMYND11 (zinc finger MYND-type containing 11)
